Organism: Bos taurus
Source: Gene Ontology annotations
Aspect: biological process
Evidence codes: IBA biological aspect of ancestor; IEA electronic annotation; ISS sequence or structural similarity

Genes annotated directly (5):
- ACE: involved in, ISS; IBA; IEA
- ACE2: involved in, IBA
- ACE3: involved in, IBA
- ANPEP (alanyl aminopeptidase, membrane): involved in, IEA; IBA
- ENPEP (glutamyl aminopeptidase): involved in, IBA; IEA

Genes annotated directly: involved in, IEA (4):
MME PRCP PREP REN

GO term: angiotensin maturation
The process leading to the attainment of the full functional capacity of angiotensin by conversion of angiotensinogen into mature angiotensin in the blood.
Identifier: GO:0002003
Parent terms: is a peptide hormone processing; part of regulation of angiotensin levels in blood
